Set: Alcohol Withdrawal Seizures
Species: Homo sapiens
Database: Harmonizome dataset DisGeNET Gene-Disease Associations
Link: https://www.disgenet.org/browser/0/1/0/C0586323
Set type: disease
Association: gene-disease associations curated from genetic association studies
Measurement: genetic association by data aggregation from genome-wide association and other genetic association studies

Genes (8):
APOE, CNR1, GABBR1, HTR2C, MPDZ, MTHFR, SLC29A1, SLC6A3
